# CCT4

Organism: Homo sapiens
Source: Harmonizome dataset Hub Proteins Protein-Protein Interactions
Set type: hub protein
Association: protein-hub protein associations from aggregated protein-protein interaction data
Measurement: association by data aggregation

chaperonin containing TCP1, subunit 4 (delta). The chaperonin containing TCP1 (MIM 186980) complex (CCT), also called the TCP1 ring complex, consists of 2 back-to-back rings, each containing 8 unique but homologous subunits, such as CCT4. CCT assists the folding of newly translated polypeptide substrates through multiple rounds of ATP-driven release and rebinding of partially folded intermediate forms. Substrates of CCT include the cytoskeletal proteins actin (see MIM 102560) and tubulin (see MIM 191130), as well as alpha-transducin (MIM 139330) (Won et al., 1998 [PubMed 9819444]).[supplied by OMIM, Mar 2008] (NCBI Entrez Gene Database, 10575)

Genes (121):
- ABCA1 (ATP binding cassette subfamily A member 1)
- ACSL5 (acyl-CoA synthetase long chain family member 5)
- ACTA1 (actin alpha 1, skeletal muscle)
- ACTA2 (actin alpha 2, smooth muscle)
- ACTB (actin beta)
- ADARB1 (adenosine deaminase RNA specific B1)
- AHSA1 (activator of HSP90 ATPase activity 1)
- ANGPTL6 (angiopoietin like 6)
- APEX2 (apurinic/apyrimidinic endodeoxyribonuclease 2)
- ART5 (ADP-ribosyltransferase 5)
- ATP6V1E1 (ATPase H+ transporting V1 subunit E1)
- ATPAF1 (ATP synthase mitochondrial F1 complex assembly factor 1)
- BCAS2 (BCAS2 pre-mRNA processing factor)
- CA6 (carbonic anhydrase 6)
- CBR1 (carbonyl reductase 1)
- CCL1 (C-C motif chemokine ligand 1)
- CCNE1 (cyclin E1)
- CCT2 (chaperonin containing TCP1 subunit 2)
- CCT3 (chaperonin containing TCP1 subunit 3)
- CCT6A (chaperonin containing TCP1 subunit 6A)
- CCT7 (chaperonin containing TCP1 subunit 7)
- CDC20 (cell division cycle 20)
- CDK9 (cyclin dependent kinase 9)
- CELA1 (chymotrypsin like elastase 1)
- CFAP52 (cilia and flagella associated protein 52)
- CLPB (ClpB family mitochondrial disaggregase)
- CNOT1 (CCR4-NOT transcription complex subunit 1)
- COP1 (COP1 E3 ubiquitin ligase)
- CPA2 (carboxypeptidase A2)
- CTR9 (CTR9 component of Paf1/RNA polymerase II complex)
- CUL3 (cullin 3)
- CYLD (CYLD lysine 63 deubiquitinase)
- DEFA1 (defensin alpha 1)
- DIAPH3 (diaphanous related formin 3)
- DNAJB1 (DnaJ heat shock protein family (Hsp40) member B1)
- DPH2 (diphthamide biosynthesis 2)
- DTL (denticleless E3 ubiquitin protein ligase adapter)
- EFEMP2 (EGF-like fibulin extracellular matrix protein 2)
- EIF2AK4 (eukaryotic translation initiation factor 2 alpha kinase 4)
- ENG (endoglin)
- ENO1 (enolase 1)
- ENO2 (enolase 2)
- GABARAPL1 (GABA type A receptor associated protein like 1)
- GCN1 (GCN1 activator of EIF2AK4)
- GLI2 (GLI family zinc finger 2)
- GNLY (granulysin)
- GPN1 (GPN-loop GTPase 1)
- GPT2 (glutamic--pyruvic transaminase 2)
- HAP1 (huntingtin associated protein 1)
- HGH1 (HGH1 cochaperone)
- HIF1A (hypoxia inducible factor 1 subunit alpha)
- HNRNPH1 (heterogeneous nuclear ribonucleoprotein H1)
- IGBP1 (immunoglobulin binding protein 1)
- L1RE1
- LSP1 (lymphocyte specific protein 1)
- MAP1LC3A (microtubule associated protein 1 light chain 3 alpha)
- MAP3K1 (mitogen-activated protein kinase kinase kinase 1)
- MAP3K3 (mitogen-activated protein kinase kinase kinase 3)
- MAPK13 (mitogen-activated protein kinase 13)
- MBD5 (methyl-CpG binding domain protein 5)
- MCHR1 (melanin concentrating hormone receptor 1)
- MED9 (mediator complex subunit 9)
- MEPCE (methylphosphate capping enzyme)
- MORF4 (mortality factor 4 (pseudogene))
- MYC (MYC proto-oncogene, bHLH transcription factor)
- NAP1L3 (nucleosome assembly protein 1 like 3)
- NCBP2 (nuclear cap binding protein subunit 2)
- NR0B2 (nuclear receptor subfamily 0 group B member 2)
- NSMCE3 (NSE3 component of SMC5/6 complex)
- PFDN1 (prefoldin subunit 1)
- PGK1 (phosphoglycerate kinase 1)
- PLP2 (proteolipid protein 2)
- POP1 (POP1 ribonuclease P/MRP subunit)
- PPP2CA (protein phosphatase 2 catalytic subunit alpha)
- PPP2CB (protein phosphatase 2 catalytic subunit beta)
- PPP2R2C (protein phosphatase 2 regulatory subunit Bgamma)
- PPP4C (protein phosphatase 4 catalytic subunit)
- PRPF19 (pre-mRNA processing factor 19)
- PRPF40A (pre-mRNA processing factor 40A)
- PRPF8 (pre-mRNA processing factor 8)
- PTK2B (protein tyrosine kinase 2 beta)
- PTPN13 (protein tyrosine phosphatase non-receptor type 13)
- RAD50 (RAD50 double strand break repair protein)
- RELA (RELA proto-oncogene, NF-kB subunit)
- RGL2 (ral guanine nucleotide dissociation stimulator like 2)
- RMND5A (required for meiotic nuclear division 5 homolog A)
- RO60 (Ro60, Y RNA binding protein)
- RPN1 (ribophorin I)
- RRP1 (ribosomal RNA processing 1)
- RYBP (RING1 and YY1 binding protein)
- S100A8 (S100 calcium binding protein A8)
- SAI1 (suppression of anchorage independence 1)
- SEH1L (SEH1 like nucleoporin)
- SFI1 (SFI1 centrin binding protein)
- SIL1 (SIL1 nucleotide exchange factor)
- SIN3A (SIN3 transcription regulator family member A)
- SLC1A2 (solute carrier family 1 member 2)
- SLC2A4 (solute carrier family 2 member 4)
- SMAD1 (SMAD family member 1)
- SMC2 (structural maintenance of chromosomes 2)
- SPP1 (secreted phosphoprotein 1)
- SPPL3 (signal peptide peptidase like 3)
- SPRR3 (small proline rich protein 3)
- SPSB1 (splA/ryanodine receptor domain and SOCS box containing 1)
- STK24 (serine/threonine kinase 24)
- STRN (striatin)
- STRN3 (striatin 3)
- STRN4 (striatin 4)
- SUGT1 (SGT1 assembly cochaperone of MIS12 kinetochore complex)
- TAFAZZIN (tafazzin, phospholipid-lysophospholipid transacylase)
- TBK1 (TANK binding kinase 1)
- TCP1 (t-complex 1)
- TRAPPC9 (trafficking protein particle complex subunit 9)
- TRIM21 (tripartite motif containing 21)
- USO1 (USO1 vesicle transport factor)
- USP7 (ubiquitin specific peptidase 7)
- UTP3 (UTP3 small subunit processome component)
- VPS39 (VPS39 subunit of HOPS complex)
- WDHD1 (WD repeat and HMG-box DNA binding protein 1)
- YWHAB (tyrosine 3-monooxygenase/tryptophan 5-monooxygenase activation protein beta)
- YWHAZ (tyrosine 3-monooxygenase/tryptophan 5-monooxygenase activation protein zeta)

Link: http://www.ncbi.nlm.nih.gov/gene/10575
